# ocrl

Organism: Homo sapiens
Source: Harmonizome dataset GeneRIF Biological Term Annotations
Set type: biological term
Association: gene-biological term associations from literature-supported statements describing functions of genes
Measurement: association by literature curation

oculocerebrorenal syndrome of Lowe. This gene encodes a phosphatase enzyme that is involved in actin polymerization and is found in the trans-Golgi network. Mutations in this gene cause oculocerebrorenal syndrome of Lowe and also Dent disease. [provided by RefSeq, Jul 2008] (NCBI Entrez Gene Database, 4952)

Genes (11):
APPL1, GRB2, IGF2R, INPP5B, OCRL, PHETA1, PHETA2, RAB35, RAB5A, TRPV4, TRPV6
